# TWIST2

Organism: Mus musculus
Source: Enrichr library JASPAR PWM Mouse 2025
Set type: genes with a predicted binding motif of a transcription factor near the promoter
Resource: https://jaspar.elixir.no/

Genes (807):
Aamdc, Abcb6, Abhd16b, Abhd3, Acadsb, Ackr1, Acot1, Acsf3, Acsl4, Actg2, Adam20, Adamts12, Adamts2, Adamts4, Adamtsl2, Adh7, Agtr1a, Aida, Ak1, Ak3, Ak8, Akr1b10, Aldh3b2, ALPP, Alyref,
Amhr2, Amt, Ang, Angpt4, Angptl2, Ankrd37, Ankrd66, Anxa9, Aoc1, Ap3m1, Apbb2, Apol7a, Arhgap44, Arhgef28, Arhgef37, Arhgef7, Arl6ip5, Armcx1, Arpc5l, Asah1, Asb10, Asb18, Asdurf, Atf3, Atg4a,
Atmin, Atp13a3, Atp1a2, Atp4a, Avpi1, B3galt4, Bbs4, Bhmt, Bicc1, Birc5, Bmf, Brwd1, Bsnd, Bspry, Btbd17, Bub1b, BUB1B-PAK6, C1ra, C2cd4c, C4a, Cabp4, Cacna1e, Cacna1g, Cacna2d4, Cadps2,
Calcoco1, Calhm1, Calhm4, Camk2n2, Capn3, Carhsp1, Catsper1, Cbfa2t3, Cbr1, Ccdc9b, Ccer2, Ccin, CCL21, Ccl28, Ccl8, Ccn6, Ccrl2, Cd180, Cd200r1, Cd209a, Cd209b, Cd27, Cd2ap, Cd300lf, Cdc25b,
Cdc34, Cdc5l, Cdca8, Cdh12, Cdk2ap1, Cdpf1, Ceacam16, Cebpd, Cenpe, Chac1, Chga, Chrna1, Cirbp, Clca2, CLDN34, Clec14a, Clec2d, Clk3, Clpsl2, Cmklr1, Cmpk1, Cnbd2, Cnksr2, Cnnm2, Colec11,
Cops6, Copz1, Cpa1, Cplx1, Creb3l3, Creld1, Crtac1, CT45A10, CTAG1B, Ctnna2, Ctns, Ctsd, Ctu2, Cuedc1, Cuzd1, Cwc22, Cxcl13, CYP3A5, CYP4F12, CYP4F2, CYP4F8, Cyth4, Dbndd1, Dcaf12l2, Dcaf13,
Dcaf5, Ddr1, Defa6, Degs1, Dennd6a, Depp1, DHRS4L2, Dhrs7, Dipk1b, Diras1, Dll3, Dmap1, Dmrtb1, Dmtf1, Dner, Dock6, Dok5, Dpcd, Dpep3, Dpt, Dpy19l3, Dr1, Draxin, Drg2, Dsg1a,
Dynlrb2, Dzip1, E2f1, Ebf2, Edaradd, Eea1, Efcab8, Efhc2, Egfl7, Egln3, Ehhadh, Eif4a3, Eif4e1b, Elmod2, Elof1, Eme2, Eng, Enpp5, Epor, Ergic2, Erh, Erich4, ERVFRD-1, Esco1, Evi5,
Exoc3l, Exoc8, Eya2, F8, Fam110a, Fam111a, Fam114a2, Fam135b, Fam13a, Fam13c, Fam151a, Fam163b, Fam229a, FAM236B, Fam3d, FAM9B, Fblim1, Fbp1, Fbxl2, Fbxl22, Fbxo17, Fbxw20, Fdft1, Fermt1, Ferry3,
Fgf22, Fgf7, Fgfr3, Filip1l, Fndc8, Foxp3, Fpr2, Frem1, Fscb, Fundc2, Fut1, Fut4, G0s2, Gab2, Gal3st3, Galk1, Galnt18, Garin2, Garin3, Gatm, Gbp6, Gcat, Gcdh, Gcnt7, Gdf11,
Get3, Ggt5, Gjb3, Gjc2, Glt6d1, Glyctk, Glyr1, Gnb3, Gne, Gnpda1, Got2, Gpr135, Gpr20, Gpr21, Gpr37l1, Gpr6, Gprin1, Grep1, Gsdma, Gsdmc, Gsn, Gstm1, Gstp1, Gtsf1, Gusb,
Gys2, H2al3, H2bc13, H2bc4, H4C15, Hamp, Haus5, Havcr1, Hcar1, Hdac11, Hdac9, Herc6, Hes3, Heyl, Hid1, Hjv, Hmgb3, Hnf1a, Hnrnpl, Hrc, Hsp90aa1, Hspb7, Idh2, Idi1, Idi2,
Ier5l, Ifit3, Ifna7, Ifnl2, Ift27, Ift70b, Ikzf5, Il17f, Il1r2, Il22, Il5, Inha, ISOC2, Itgb1bp2, Kank2, Kank4, Kat2a, Kat6a, Kcna5, Kcna6, Kcnc2, Kcne3, Kcng4, Kcnk16, Kcnk4,
Kcnn1, Kctd11, Khdrbs1, KIAA1217, KIAA2012, Kiss1, Klhdc7a, Klhdc8b, Klhl34, Klhl40, Klk1, Klrc1, Kncn, Krt24, Krt32, Krt33a, Krt34, Krt35, Krt36, Krt5, KRT6C, Krt76, Krt79, Krt80, Krtap1-4,
KRTAP10-11, KRTAP13-3, Krtap16-1, Krtap24-1, Krtap29-1, Krtap4-1, KRTAP4-12, KRTAP4-3, KRTAP4-5, KRTAP5-11, Krtap5-2, Laptm4b, Large1, Ldhd, Lefty1, Lfng, Lhcgr, Lhfpl6, Lhx4, LILRB5, Lin28a, Lmbr1l, LOC102724652, LOC107987479, Lrrc10b,
Lrrc14b, Lrrc17, Lrrc25, Lrrc55, Ltb4r2, LY6S, Ly96, Lypd8, Lzts1, Macrod1, Magi3, Mall, Mansc4, Map3k10, Mapre2, Matn1, Mcat, Med14, Metrn, Mfap3, Mgat5b, Mindy4, Misp3, Mixl1, Mmel1,
Mnx1, Mocos, Mospd1, Mpp2, Mprip, Mrgpre, Mrgprx1, Mri1, Mrm1, Mrps34, Mrps5, MS4A6A, Msantd5, Mst1r, Mtfr1, Muc16, MUC3B, Musk, Mx1, Myadml2, Myh3, Myh9, Mymk, Myoz1, Naaladl1,
Nalcn, Nanos1, Nanos3, Nap1l5, Natd1, Nav2, Nccrp1, Nckap5, Ncoa1, Ndel1, Ndufaf8, Ndufv2, Nexn, Nherf4, Nipal4, Nkain1, Nkain3, Nkpd1, Nle1, Nlrp4e, Nnt, Nol6, Nphs1, Nppa, Nppc,
Nprl2, Nps, Npsr1, Npy5r, Nr4a3, Nrcam, Nrk, Nsg2, Nt5c2, Nts, Nudt16, Nudt19, Numbl, Nwd1, Nxn, Nxph3, Oas1b, Obsl1, Or10a3, OR14A2, OR2A1, Or2a14, Or2ag2, OR2AK2, Or2h1,
OR2T5, Or4b1, Or4c15, OR4C45, Or4e1, Or52r1, Or56b1, Or5an1, Or5d14, OR5H15, OR5P2, Or6b3, OR7E24, Or8b12, Or8k3, Ost4, Otud3, Ovol3, P2rx6, P3h2, Pabpn1l, Panx1, Parp12, Pcdh10, Pcmtd1,
Pcnx4, Pcsk2, Pdcd4, Pdia2, Pdzd2, Pdzrn3, Pes1, Pex5l, Pgls, Pgm2l1, Picalm, Pidd1, Pink1, Pip4k2a, Pitpnm1, Pitx3, Pla2g2f, Plcb3, Plekha1, Plekhn1, Plin4, Pllp, Plpp7, Plxnb3, Pnliprp1,
Pnma8b, Pold1, Poll, Pou3f1, Ppcdc, Ppfia4, Ppp1r12b, Ppp1r3f, Ppp3r2, Ppwd1, Praf2, PRAMEF7, Prkar1a, Pkd1, Prkd2, Prl, Prodh2, Prpsap1, Prrt1b, Prrt4, Prss2, Psapl1, Psmb11, Pspn, Ptafr,
Ptcra, Ptges3l, Pth1r, Pthlh, Ptpmt1, Ptprm, Pvalb, PWWP4, Pycard, Pycr1, Pygm, Rab33a, Rabl3, Raet1e, Ramp2, Rapgef3, Rarb, Rasal3, Rasgrf2, Rbm20, Rbm24, RBMY1D, Rdh16, Rdh5, Reep5,
REG1A, Rfesd, Rnase13, Rnaseh2a, Rnf112, Rnf166, Rnf185, Rnf212, Rnf222, Rpl35, Rplp1, Rpusd4, Rsph6a, Rtl8c, Rufy1, Rusf1, Ruvbl2, Rxra, S100a2, S100a8, S1pr3, Samd7, Sapcd1, Sardh, Saxo1,
Sbk1, Scand1, Scimp, Scn11a, Sco2, Scrn1, Sct, Sec16b, Sectm1b, Sepsecs, SERPINA3, Serpina9, SERPINB1, Serpinb6a, Serpinb9, Sft2d3, Sgk3, SGO2, Sh2d3c, Sh2d4b, Sh2d6, Shisa2, Shoc1, Siah2, Siglec15,
Sipa1, Sir2l1, Six5, Skil, Slamf9, Slc10a4, Slc19a1, Slc22a13, Slc22a2, Slc24a4, Slc25a15, Slc25a32, SLC25A52, Slc27a3, Slc2a10, Slc2a7, Slc34a3, Slc35e4, Slc39a8, Slc44a4, Slc44a5, Slc5a11, Slc60a1, Slc6a17, Slc6a20b,
Slf2, SLFN12L, Slitrk6, Smad3, Smg9, Smim29, Smim40, Smim44, Smim5, Snai2, Snai3, Sned1, Snx12, Socs5, Sos1, Spaca4, Spag11a, Spata3, SPDYE21, Spef1, Spg11, Spns2, Spo11, Spock2, Spop,
Sprtn, Spsb4, Sptssb, Srms, Srrm2, Srrm3, Ssc5d, SSX4B, St8sia2, Stac3, Stat3, Steap4, Stk25, Stk4, Stmn4, Stx11, Sult4a1, Svs3a, Sycp3, Sync, Sytl1, TAAR8, Tacr1, Tada2b, Tas1r1,
Tbc1d30, Tbc1d8, Tbcc, Tbx4, Tcf20, Telo2, Tepsin, Tesc, Tet3, Tfap2c, Tfap4, Tgif1, Tgm5, Thpo, Thsd7a, Tigd3, Timp4, Tldc2, Tm4sf1, Tmed3, Tmem101, Tmem109, Tmem200a, Tmem204, Tmem214,
Tmem216, Tmem233, Tmem255a, Tmem278, Tmem98, Tmie, Tmigd1, Tmod3, Tmt1a, Tmtc1, Tmtc4, TNFRSF10D, Tnfrsf11b, Tnfrsf1b, Tnip2, Tnni1, Tnni3, Tnnt2, Tnpo1, Tpd52l2, Tpgs1, Tpm2, Tpmt, Tppp3, Trim39,
Trim60, Trim61, Trim62, Trpc4, Tsc22d4, Tssk3, Ttc13, Ttpal, Tubb4a, Tubg2, Tubgcp5, Tulp2, Txndc16, Ubxn10, Ufm1, Unc13c, Unc93a, Usb1, Usp32, Vash2, Vat1, Vdac2, Vkorc1, VN1R5, Vps16,
Vps33b, Vps51, Whrn, Wt1, Wwc2, Xpnpep2, Xpo4, Ypel5, Yrdc, Ywhaz, Zbp1, Zbtb12, Zbtb18, Zc3h12d, Zcchc12, Zcchc24, Zfp319, Zfp354b, Zfp580, Zfp661, Zfp692, Zfp775, Zglp1, Zmynd10, ZNF233,
ZNF34, ZNF429, ZNF469, ZNF483, ZNF623, ZNF845, Zp4-ps
